Organism: Homo sapiens
Source: miEAA, miRPathDB GO Biological process mature

microRNAs (30):
- hsa-miR-125b-1-3p
- hsa-miR-128-3p
- hsa-miR-130a-3p
- hsa-miR-135a-5p
- hsa-miR-135b-5p
- hsa-miR-140-5p
- hsa-miR-145-5p
- hsa-miR-146a-5p
- hsa-miR-181a-5p
- hsa-miR-181c-5p
- hsa-miR-196a-5p
- hsa-miR-199a-5p
- hsa-miR-200a-3p
- hsa-miR-200b-3p
- hsa-miR-200c-3p
- hsa-miR-203a-3p
- hsa-miR-204-5p
- hsa-miR-21-5p
- hsa-miR-218-5p
- hsa-miR-25-3p
- hsa-miR-26a-5p
- hsa-miR-32-5p
- hsa-miR-363-3p
- hsa-miR-3690
- hsa-miR-452-5p
- hsa-miR-4693-5p
- hsa-miR-548at-5p
- hsa-miR-561-3p
- hsa-miR-9-5p
- hsa-miR-92a-3p

microRNA set: cardiac septum morphogenesis
